RAG1 (recombination activating 1)
Homo sapiens, ChEA3 tissue library, upper GI

Content: genes co-expressed with the factor in samples of this tissue

Co-expressed genes (300):
CBY2, RYKP1, HNRNPA1P36, HNRNPA1P2, CICP9, INSM2, STRADBP1, AP000949.1, CUBNP2, RPS24P7, FAM90A15, FAM90A5, FAM90A14, VN1R12P, FAM90A9, FAM90A3, FAM90A16, RP11-613C6.4, FAM90A18, FAM90A19, TSHB, RP11-374M1.10, PTTG3P, DDI2, RP11-751K21.1,
GLIPR1L1, MAGEB16, INS-IGF2, CTB-85P21.1, CTSLP8, RP11-356M20.2, RP11-383G10.3, CKAP5, LRRC74A, BRMS1, RP13-347D8.7, RP11-166J5.1, SACK1D, ARL6IP1, PROK2, RCOR2, RP11-490K7.1, NPY6RP, EYA2, DEPDC1, CDC25B, RPL21P6, ANKRD30A, CDH24, MTND4P26,
MORF4L1P1, CDC20, NRL, CDCA8, ADAM7, RPL29P12, TPI1P3, PRC1, DARS2, ECT2, DSCR8, TMEM161BP1, CCNB1, RP11-343B5.1, CEP55, HDGF, KIF11, CHTF8, NCAPH, AURKA, ABCD1, RP11-383J24.2, TPM4, HMMR, SAPCD2,
EFCAB12, MKI67, ANLN, WDR62, NONO, KCNC1, NCAPD2, PLS3, NRAS, TCTA, SPMAP2, PHF19, VANGL1, BNC1, AHRR, TROAP, KIF20A, RP11-503N18.5, MAPK6, SLC25A43, KIF14, ANXA2P1, ZNF598, CDH3, ALOXE3,
NUP188, ZNF98, KIFC1, KPNA2, UBQLN1, ATP5F1B, CCNB2, CCT3, MSN, ULBP3, NACC1, VAX2, WFIKKN2, HOXD11, TPX2, PDIA3, RP11-598P20.3, SSTR5, NUCKS1, SCD, GTF2H4, NPTN, VAV2, TOP2A, RPL23AP35,
NOP2, PPP1R26, NEK2P4, TEX19, PFN1, PAX7, ZNF572, SLC9A3P2, MTSS2, EGFR, HMX1, RP11-989E6.13, RAN, NCAPH2, ITGA6, GJA3, GTF2IP4, RP11-146E13.5, HNRNPK, BUB1B-PAK6, HOXD13, FERMT1, SHISA6, COL17A1, CAPRIN1,
LMNA, CCT5, DCPH1, RPSAP31, CCDC71, NOLC1, WNT7B, RP11-500M8.7, TSSK6, POM121, GALR2, AL021546.6, ALX4, PKM, TAGLN2, MYOF, POTEF, YWHAZP2, XRCC6P2, ZPBP, C1QL4, ENTPD7, GEMIN8P4, PKDREJ, RP11-262H14.5,
SRP9P1, YWHAG, KIF4A, ALG1L6P, RP11-215P8.1, IQCJ-SCHIP1, PLK1, GANAB, CSE1L, SMARCD1, IFT140, SUMF2, NKX2-8, KRT9, RUMY4, FAM53A, SLC25A5P5, TLX1, YWHAZP4, AL109923.1, AARS1, SSU72L5, DUSP5P1, TEX261, YBX1P2,
RP5-961K14.1, MMP14, EIF5A, EIF4H, TIGD3, EIF4G2, CENPF, PRPS1P2, PSPHP1, LMNB1, HOXD12, SSU72L2, EMX1, MARCHF7, RP11-274B21.4, XRCC6, NT5E, SNX18P7, FAM120A, KRT74, TVP23C-CDRT4, ISY1-RAB43, EEF1A1P16, LHX3, OAS3,
TSSK5P, HNRNPA3P12, PXN, MYBBP1A, FOXM1, IRAK1, PRNP, RP11-244F12.1, KIF23, RP4-576H24.4, SLC7A5, GOT2, ILRUN, VSTM5, SPAG5, CCT6A, KRT8P14, AC011290.5, EIF4G1, ITGB4, HOXC10, ABHD17AP4, VOPP1, KIRREL1, CTC-518B2.8,
HASPIN, HNRNPA3P10, KIF22, KLK14, IARS1, YBX1, RCC2, CS, SNRPFP1, INHA, HOXC13, AHCY, EIF3B, MYBL2, CAV1, ACTR2, THAP9, EPRS1, AZIN1, CCDC187, AC018641.7, RP11-274B21.1, NSUN2, MTX1LP, NECAB2,
RP11-309L24.6, RP11-603B24.2, SF3B3, FSCN1, FIBCD1, RP11-5P18.10, RANP1, RP11-61N20.3, KLK6, PPIAP9, KCNJ5-AS1, AC090945.1, RPS2P5, CCT5P2, RANGAP1, PSME2P2, YWHAZ, PADI3, KRT8P13, SCDP1, KRT8P48, KRTCAP3, HNRNPA1P59, HSPE1-MOB4, WNT10A
